Organism: Homo sapiens
Source: Harmonizome dataset GeneRIF Biological Term Annotations
Set type: biological term
Association: gene-biological term associations from literature-supported statements describing functions of genes
Measurement: association by literature curation

Genes (14):
AR, ARX, CCN1, CYP11A1, ESR1, FKBP4, HOXA10, KISS1R, NR1I3, NR5A1, SOX11, SRD5A2, SRY, WT1

Gene list: genitalia
